Gene list: PMC5962649 F4
Species: Homo sapiens
Database: Enrichr library PFOCR Pathways 2023
Study: PMC5962649
Set type: genes read from a pathway figure of a published paper
Resource: https://pfocr.wikipathways.org/

Genes (15):
- GRB2 (growth factor receptor bound protein 2)
- PDK1 (pyruvate dehydrogenase kinase 1)
- FES (FES proto-oncogene, tyrosine kinase)
- IRS1 (insulin receptor substrate 1)
- GRB10 (growth factor receptor bound protein 10)
- IRS2 (insulin receptor substrate 2)
- RS1 (retinoschisin 1)
- GAB1 (GRB2 associated binding protein 1)
- IL4 (interleukin 4)
- AHR (aryl hydrocarbon receptor)
- CUL7 (cullin 7)
- GAB2 (GRB2 associated binding protein 2)
- RICTOR (RPTOR independent companion of MTOR complex 2)
- JAK2 (Janus kinase 2)
- SOCS3 (suppressor of cytokine signaling 3)
